dpagt1
Homo sapiens, Harmonizome dataset GeneRIF Biological Term Annotations

dolichyl-phosphate (UDP-N-acetylglucosamine) N-acetylglucosaminephosphotransferase 1 (GlcNAc-1-P transferase). The protein encoded by this gene is an enzyme that catalyzes the first step in the dolichol-linked oligosaccharide pathway for glycoprotein biosynthesis. This enzyme belongs to the glycosyltransferase family 4. This protein is an integral membrane protein of the endoplasmic reticulum. The congenital disorder of glycosylation type Ij is caused by mutation in the gene encoding this enzyme. [provided by RefSeq, Jul 2008] (NCBI Entrez Gene Database, 1798)

Set type: biological term
Association: gene-biological term associations from literature-supported statements describing functions of genes
Measurement: association by literature curation

Genes (3):
WNT3A DPAGT1 CDH1
